# PRKCQ (protein kinase C theta)

Organism: Homo sapiens
Source: KEA3, mentha library
Content: binding partners from mentha

Interacting proteins (37):
HSF1, CBL, HSP90AB1, DEF6, FYB1, NFE2L2, PKM, C2CD2L, YWHAQ, LCK, PRKCQ, MALT1, YWHAG, MEF2A, PRKCD, BTK, CHUK, GLRX3, IKBKG, TAL1, ZNF24, VAV1, ALK, MARK3, FYN,
HSP90AA1, RASGRP3, BCL10, PRKCZ, KCNA5, SELL, IKBKB, JUND, PDPK1, CARD11, AKT1, MAP3K7
